post-traumatic stress disorder
Homo sapiens, DISEASES (Jensen lab), experiments channel; confidence from 1 to 5

An anxiety disorder which results from a traumatic experience that results in psychological trauma.

Identifier: DOID:2055
Synonyms: acute post traumatic stress disorder; chronic post traumatic stress disorder; delayed onset post traumatic stress disorder; post-traumatic neuroses; posttraumatic neuroses; posttraumatic stress disorder
Parent terms: is a anxiety disorder; is a acute stress disorder

Genes annotated directly: confidence 1, TIGA (143):
- ABT1 (activator of basal transcription 1)
- ACTN1 (actinin alpha 1)
- ADAD1 (adenosine deaminase domain containing 1)
- AFF3 (ALF transcription elongation factor 3)
- AGPAT4 (1-acylglycerol-3-phosphate O-acyltransferase 4)
- ANAPC4 (anaphase promoting complex subunit 4)
- ARFGEF2 (ARF guanine nucleotide exchange factor 2)
- BANK1 (B cell scaffold protein with ankyrin repeats 1)
- BIN3 (bridging integrator 3)
- BLM (BLM RecQ like helicase)
- BLTP1 (bridge-like lipid transfer protein family member 1)
- BPTF (bromodomain PHD finger transcription factor)
- BTN1A1 (butyrophilin subfamily 1 member A1)
- BTN2A1 (butyrophilin subfamily 2 member A1)
- BTN2A2 (butyrophilin subfamily 2 member A2)
- BTN3A1 (butyrophilin subfamily 3 member A1)
- BTN3A2 (butyrophilin subfamily 3 member A2)
- BTN3A3 (butyrophilin subfamily 3 member A3)
- C8orf58 (chromosome 8 open reading frame 58)
- CALCR (calcitonin receptor)
- CCAR2 (cell cycle and apoptosis regulator 2)
- CD276 (CD276 molecule)
- CLEC18B (C-type lectin domain family 18 member B)
- CSE1L (chromosome segregation 1 like)
- CTNND1 (catenin delta 1)
- DCAF5 (DDB1 and CUL4 associated factor 5)
- DCC (DCC netrin 1 receptor)
- DMRTA1 (DMRT like family A1)
- DNAH11 (dynein axonemal heavy chain 11)
- EGR3 (early growth response 3)
- ELFN1 (extracellular leucine rich repeat and fibronectin type III domain containing 1)
- ENKUR (enkurin, TRPC channel interacting protein)
- EPHB1 (EPH receptor B1)
- FAM120A2P (family with sequence similarity 120A2, pseudogene)
- FANCL (FA complementation group L)
- FBXL17 (F-box and leucine rich repeat protein 17)
- FBXO21 (F-box protein 21)
- FES (FES proto-oncogene, tyrosine kinase)
- FURIN (furin, paired basic amino acid cleaving enzyme)
- GLG1 (golgi glycoprotein 1)
- GNGT1 (G protein subunit gamma transducin 1)
- GPM6A (glycoprotein M6A)
- GPX5 (glutathione peroxidase 5)
- GPX6 (glutathione peroxidase 6)
- GRIA1 (glutamate ionotropic receptor AMPA type subunit 1)
- GSDME (gasdermin E)
- H1-5 (H1.5 linker histone, cluster member)
- H2AC11 (H2A clustered histone 11)
- H2AC12 (H2A clustered histone 12)
- H2AC13 (H2A clustered histone 13)
- H2AC14 (H2A clustered histone 14)
- H2AC15 (H2A clustered histone 15)
- H2AC16 (H2A clustered histone 16)
- H2AC17 (H2A clustered histone 17)
- H2BC11 (H2B clustered histone 11)
- H2BC12 (H2B clustered histone 12)
- H2BC13 (H2B clustered histone 13)
- H2BC14 (H2B clustered histone 14)
- H2BC15 (H2B clustered histone 15)
- H2BC17 (H2B clustered histone 17)
- H3C10 (H3 clustered histone 10)
- H3C11 (H3 clustered histone 11)
- H3C12 (H3 clustered histone 12)
- H4C11 (H4 clustered histone 11)
- H4C12 (H4 clustered histone 12)
- H4C13 (H4 clustered histone 13)
- H4C9 (H4 clustered histone 9)
- HDDC3 (HD domain containing 3)
- HLA-B (major histocompatibility complex, class I, B)
- HLA-C (major histocompatibility complex, class I, C)
- HMGN4 (high mobility group nucleosomal binding domain 4)
- INSYN1 (inhibitory synaptic factor 1)
- IPO9 (importin 9)
- KAZN (kazrin, periplakin interacting protein)
- KCNB2 (potassium voltage-gated channel subfamily B member 2)
- LMOD1 (leiomodin 1)
- LRFN5 (leucine rich repeat and fibronectin type III domain containing 5)
- MAN2A2 (mannosidase alpha class 2A member 2)
- MON1B (MON1 vesicular trafficking associated B)
- MORC2 (MORC family CW-type zinc finger 2)
- NAV1 (neuron navigator 1)
- NOS1 (nitric oxide synthase 1)
- NPIPB15 (nuclear pore complex interacting protein family member B15)
- NPTN (neuroplastin)
- OPCML (opioid binding protein/cell adhesion molecule like)
- OR12D3 (olfactory receptor family 12 subfamily D member 3)
- OR14J1 (olfactory receptor family 14 subfamily J member 1)
- OR2B2 (olfactory receptor family 2 subfamily B member 2)
- OR2B6 (olfactory receptor family 2 subfamily B member 6)
- OR5V1 (olfactory receptor family 5 subfamily V member 1)
- OSBP2 (oxysterol binding protein 2)
- PALS2 (protein associated with LIN7 2, MAGUK p55 family member)
- PCDHA1 (protocadherin alpha 1)
- PCDHA10 (protocadherin alpha 10)
- PCDHA11 (protocadherin alpha 11)
- PCDHA12 (protocadherin alpha 12)
- PCDHA13 (protocadherin alpha 13)
- PCDHA2 (protocadherin alpha 2)
- PCDHA3 (protocadherin alpha 3)
- PCDHA4 (protocadherin alpha 4)
- PCDHA5 (protocadherin alpha 5)
- PCDHA6 (protocadherin alpha 6)
- PCDHA7 (protocadherin alpha 7)
- PCDHA8 (protocadherin alpha 8)
- PCDHA9 (protocadherin alpha 9)
- PCDHAC1 (protocadherin alpha subfamily C, 1)
- PDLIM2 (PDZ and LIM domain 2)
- PEBP4 (phosphatidylethanolamine binding protein 4)
- PHF2 (PHD finger protein 2)
- POM121L2 (POM121 transmembrane nucleoporin like 2)
- PPP2R3A (protein phosphatase 2 regulatory subunit B''alpha)
- PRC1 (protein regulator of cytokinesis 1)
- PRKN (parkin RBR E3 ubiquitin protein ligase)
- PRTFDC1 (phosphoribosyl transferase domain containing 1)
- RCCD1 (RCC1 domain containing 1)
- REV1 (REV1 DNA directed polymerase)
- SBSPON (somatomedin B and thrombospondin type 1 domain containing)
- SCAND3 (SCAN domain containing 3)
- SFPQ (splicing factor proline and glutamine rich)
- SGCD (sarcoglycan delta)
- SHISA4 (shisa family member 4)
- SLC39A8 (solute carrier family 39 member 8)
- SOX6 (SRY-box transcription factor 6)
- SP4 (Sp4 transcription factor)
- STAU1 (staufen double-stranded RNA binding protein 1)
- TERF1 (telomeric repeat binding factor 1)
- THNSL1 (threonine synthase like 1)
- TIGIT (T cell immunoreceptor with Ig and ITIM domains)
- TMEM106B (transmembrane protein 106B)
- TMEM242 (transmembrane protein 242)
- TMEM51 (transmembrane protein 51)
- UNC45A (unc-45 myosin chaperone A)
- VRK2 (VRK serine/threonine kinase 2)
- VWDE (von Willebrand factor D and EGF domains)
- WNK2 (WNK lysine deficient protein kinase 2)
- ZBTB20 (zinc finger and BTB domain containing 20)
- ZCCHC4 (zinc finger CCHC-type containing 4)
- ZDHHC14 (zDHHC palmitoyltransferase 14)
- ZMYM4 (zinc finger MYM-type containing 4)
- ZNF184 (zinc finger protein 184)
- ZNF322 (zinc finger protein 322)
- ZNF391 (zinc finger protein 391)
- ZNF804A (zinc finger protein 804A)

Genes annotated directly: confidence 2, TIGA (10):
- CRHR1 (corticotropin releasing hormone receptor 1)
- FAM120A (family with sequence similarity 120 member A)
- FAM120AOS (family with sequence similarity 120 member A opposite strand)
- FOXP2 (forkhead box P2)
- MAD1L1 (mitotic arrest deficient 1 like 1)
- MAPT (microtubule associated protein tau)
- MRM2 (mitochondrial rRNA methyltransferase 2)
- NCAM1 (neural cell adhesion molecule 1)
- SPPL2C (signal peptide peptidase like 2C)
- TCF4 (transcription factor 4)
